aortic valve disease 2
Mus musculus, Alliance of Genome Resources disease annotations

A bicuspid aortic valve disease that has material basis in heterozygous mutation in the SMAD6 gene on chromosome 15q22.

Identifier: DOID:0080334
Synonyms: AOVD2; bicommissural aortic valve
Parent terms: is a autosomal dominant disease; is a bicuspid aortic valve disease
Evidence codes: IEA electronic annotation

Associated genes (5):
- Smad6 (SMAD family member 6): implicated via orthology, IEA based on SMAD6 (Hsa)
- Nkx2-5 (NK2 homeobox 5): implicated via orthology, IEA based on NKX2-5 (Hsa)
- Fto (FTO alpha-ketoglutarate dependent dioxygenase): implicated via orthology, IEA based on FTO (Hsa)
- Mmp2 (matrix metallopeptidase 2): marker via orthology, IEA based on MMP2 (Hsa)
- Lmna (lamin A): marker via orthology, IEA based on LMNA (Hsa)
